Regulator: FHL5 (four and a half LIM domains 5)
Organism: Homo sapiens
Source: RegNetwork

Targets (9):
SRF, COIL, FHL5, KIF17, FHL2, CREB1, SMAD1, CREM, DNAL4
